GO term: guanosine binding
Species: Candidozyma auris
Database: Gene Ontology annotations
Description: Binding to guanosine.
Identifier: GO:1905108
Parent terms: is a purine ribonucleoside binding
Aspect: molecular function
Evidence codes: IEA electronic annotation

Genes annotated directly (1):
- B9J08_002647: enables, IEA
